# L-1236

Organism: Homo sapiens
Source: Harmonizome dataset COSMIC Cell Line Gene Mutation Profiles
Set type: cell line
Association: gene-cell line associations by mutation of gene in cell line
Measurement: gene mutation by data aggregation

cell line derived from haematopoietic_and_lymphoid_tissue (Cancer Cell Line Encyclopedia)

Genes (746):
A2M, AAAS, ABCA13, ABCB5, ABLIM2, ACBD7, ACOT11, ACTN4, ACY1, ADAM12, ADAM21, ADAMTS2, ADAMTS7, ADAMTS8, ADAMTSL1, ADAMTSL3, ADCY10, ADD2, ADGRD2, ADGRE1, ADGRE2, ADGRF4, ADGRG7, ADGRV1, ADRA1A,
AEBP1, AFTPH, AGAP2, AGPAT3, AGPAT5, AKAP9, ALB, ALDH1A3, ALK, ALLC, ALS2CL, ALX3, AMZ1, ANKLE2, ANKMY1, ANKMY2, ANKRD31, ANKRD62, ANKS6, ANO1, ANXA3, AOAH, AP1M1, AQP9, ARFGEF2,
ARID3B, ARID5B, ARL13B, ARL6IP6, ASIC2, ASPG, ASPHD2, ASRGL1, ATF5, ATOH8, ATP11A, ATP13A2, ATP6V0A4, ATP6V1B1, ATXN2, AUTS2, AXIN2, B3GNT8, BAZ1B, BBX, BFSP1, BPGM, BRDT, BRF1, BRINP2,
BTBD1, BTBD8, BTG1, C2CD3, C2CD5, CACNA1C, CACNA1D, CACNA1E, CACNA1G, CACNA2D1, CAD, CALD1, CAMTA2, CAPN11, CAPN8, CASZ1, CATSPER1, CCDC17, CCDC175, CCDC18, CCDC40, CCDC85A, CCR3, CD276, CD36,
CDH23, CDK4, CDK5RAP1, CEACAM5, CELF4, CELSR2, CEMIP2, CEP63, CEP70, CERK, CFH, CHD6, CHL1, CHRNG, CHST6, CHSY3, CIDEB, CIITA, CKAP2, CKAP2L, CKAP5, CLCNKA, CLEC17A, CLEC4C, CLIP2,
CLOCK, CMYA5, CNKSR2, CNN3, CNTRL, COL10A1, COL20A1, COL21A1, COL25A1, COL3A1, COL5A2, COL5A3, COL6A1, COL6A3, COL6A6, COL7A1, COQ2, COXFA4L2, CPD, CPSF6, CRB1, CSF2RB, CSK, CSMD2, CSRNP1,
CTTNBP2, CYFIP1, CYLC2, CYP17A1, CYP26A1, CYP2A7P1, CYP2C18, CYP4F3, CYP4F8, CYP4Z1, DAAM1, DAB2, DAG1, DCDC1, DCP1B, DDX39B, DDX56, DENND4C, DESI2, DGKI, DGKZ, DHX57, DIAPH2, DICER1, DIDO1,
DIO1, DIRAS2, DIS3L2, DLG1, DMBT1, DMRT3, DMRTA2, DNAH14, DNAH17, DNAH6, DNAJC13, DNAJC6, DNM2, DOT1L, DR1, DSC2, DTL, DTNA, DUOX2, ECH1, EFEMP1, EFHB, EFS, EGLN3, EIF3B,
ELP1, ENPEP, EOMES, EPB41L3, EPHA5, EPHB4, EPS15L1, ERBB3, ESRRB, ETFDH, EVC2, EXTL1, EYA4, EYS, F13A1, F8, FAM117B, FAM120A, FAM13B, FAM170A, FAM227A, FANCI, FAS, FAT2, FBN2,
FBN3, FBXO34, FBXO46, FCN3, FCRL5, FITM2, FLJ45831, FLRT3, FMN2, FOXD4, FREM2, FRMD4A, FRMD7, FSHR, FUS, FXR2, FZD8, FZR1, GABRG1, GARIN1B, GATM, GBA2, GBP4, GCNT3, GDF7,
GEN1, GFRAL, GIMAP2, GLIPR1L1, GMNC, GNA13, GNE, GOLGA6A, GORASP2, GPR32, GPR87, GRAMD1B, GRAMD2A, GRIP2, GRM6, GTF3C2, GYPC, H1-4, H1-5, H2AC13, H2BC17, H3C8, HAS1, HAUS3, HBP1,
HCFC2, HDAC9, HEATR1, HERC2, HFM1, HIF3A, HINFP, HIVEP1, HLA-C, HLA-DQB1, HMCN1, HNRNPDL, HOXD1, HPCAL1, HPS5, HPX, HR, HRNR, HSD17B4, HSPA13, HSPA4L, HSPA9, HUWE1, HYDIN, IFI27L2,
IGF2R, IGSF9, IL1R2, IMPDH1, INSC, IQCF1, IRF2BP2, IRGC, ITGA11, ITGA5, ITGA8, ITIH2, ITK, ITLN2, ITPKB, ITPKC, ITPR2, JAK2, JPH1, KALRN, KCNE3, KCNG3, KCNH5, KCNK13, KCNK3,
KDM1B, KHDC4, KIAA0513, KIAA0753, KIAA1671, KIF13A, KIF17, KIF1B, KIF21B, KIR2DL1, KITLG, KL, KLHL6, KLK15, KLK5, KLRK1, KMT2C, KMT2D, KRI1, KRT36, KRT6B, KRT85, KRTAP11-1, KRTAP16-1, KRTAP4-6,
KRTAP5-2, L1TD1, LAMA1, LAMB3, LAMC2, LARP6, LBR, LCORL, LEFTY1, LETMD1, LGALS3BP, LGI1, LGI2, LGI3, LHCGR, LHX4, LIFR, LILRA1, LILRB2, LIMCH1, LIN7A, LPCAT1, LRRC28, LRRC53, LRRC8B,
LRRFIP1, LRRFIP2, LRRK2, LRRN3, LRRTM3, LSM5, LTBP4, LTF, LTK, LY6K, LYPD6, MAF1, MAP2, MAP3K19, MARF1, MAST4, MATN3, MBD3, MCC, MCF2L, MCM4, MCM6, MDGA2, MDN1, MED10,
MED12L, MFAP1, MGA, MINDY4, MITF, MKI67, MMP12, MND1, MORC1, MORN5, MRGPRD, MROH2B, MSL2, MTMR1, MTOR, MUC12, MUC16, MUC17, MUC5AC, MUC5B, MVD, MXRA5, MYBPC2, MYH14, MYH4,
MYH7B, MYH9, MYO1B, MYO3B, MYT1L, NAA16, NBEA, NBEAL2, NCK1, NCKAP5, NCLN, NCR3, NDST4, NELL2, NES, NFAM1, NFATC1, NFATC2, NFATC2IP, NFIC, NFKBIA, NINL, NLRC5, NLRP3, NLRP7,
NOP58, NOTCH1, NPC1L1, NRIP2, NRXN1, NSMAF, NUDT8, NUP98, OASL, OPTN, OR10Q1, OR2A5, OR2K2, OR52M1, OR5AR1, OR8D4, OSBP, OTOF, OTOGL, OTUB2, OVCH1, PABPC3, PACS2, PANK2, PANK4,
PANX2, PANX3, PASD1, PCBP1, PCDH10, PCDH7, PCDHB18P, PCDHB4, PCK2, PCLO, PCNX3, PDCD10, PDE10A, PDE1C, PDE4DIP, PDZD2, PFKFB4, PFKL, PHKA2, PHLDB2, PIEZO2, PIGP, PIGT, PIK3CD, PIP5K1A,
PKHD1, PLAT, PLB1, PLCD4, PLCE1, PLCG1, PLEKHA8P1, PLTP, PLXNA4, PLXNC1, PLXND1, PML, PNLIP, POLE, POTEG, POTEH, PPP1R18, PPP1R21, PPRC1, PRKCB, PRKCG, PRKCQ, PRMT6, PRORP, PRR11,
PRRC2A, PRRT3, PRSS36, PRSS54, PSMD2, PSMG4, PTPRD, PTPRG, PTPRT, PTTG1, PZP, RBFA, RBM3, RBM46, REPS1, RETREG3, RFC1, RGPD3, RGR, RGS4, RINL, RNF148, RNF157, RNGTT, RNPEPL1,
ROBO2, ROBO3, ROCK1, ROPN1B, RPS6, RSPH6A, RSRC2, RUNDC1, RUNX1T1, RUSC1, RUVBL2, RXYLT1, S1PR1, SAA2, SACS, SAFB2, SCGB2A1, SCN2A, SCN4B, SCN5A, SCNN1A, SEC14L6, SEMA3A, SEMA3C, SEMA5A,
SEMA6D, SENP5, SENP7, SEPTIN8, SERTAD4, SHANK1, SHLD2, SHMT2, SHPRH, SIDT2, SIPA1L3, SLC12A3, SLC14A2, SLC18A2, SLC22A7, SLC22A8, SLC2A10, SLC36A3, SLC3A1, SLC40A1, SLC44A5, SLC45A4, SLC7A9, SLC8B1, SLFN5,
SLX4, SMAD9, SMS, SNRNP200, SNX1, SNX5, SOCS1, SOD1, SPATA31D1, SPATA31D4, SPCS1, SPICE1, SPINT1, SPRED1, SPRY4, SREK1, SRGAP3, SRSF1, SRSF4, SRSF6, SSH1, SSPN, STAB1, STAT6, STRADB,
STRC, SUPT7L, SVIL, SYNDIG1, SYNGR2, SYPL1, SYVN1, TACC1, TACC2, TALDO1, TAS1R2, TBC1D21, TBCEL, TCEAL3, TCERG1, TECTA, TEF, TERF2, TESPA1, TEX10, TGIF1, THBS2, TIGIT, TIPRL, TKFC,
TLR2, TMC5, TMEM143, TMEM179, TMEM44, TMEM67, TMEM87B, TMTC4, TMUB1, TNFAIP3, TNFRSF11B, TNS1, TOP2A, TOR2A, TOX, TRANK1, TRAPPC8, TRIM16, TRIM55, TRIM64B, TRIO, TRMT6, TRPM5, TRPS1, TRRAP,
TTC7B, TTLL3, TTN, TYRO3, UBA3, UBAP2L, UBC, UBE2D4, UBTF, UBXN10, UNC13B, UNC45A, UNC45B, UNC79, USH2A, USP1, USP14, USP51, UTP23, VAV2, VIPR2, VMP1, VPS13B, WAC, WDFY4,
WDR64, WDR72, WFDC8, WNT3A, WNT5B, WWOX, XCR1, XKR9, XPO1, XYLT1, ZBTB25, ZDHHC4, ZFAND4, ZHX3, ZNF160, ZNF211, ZNF217, ZNF221, ZNF234, ZNF273, ZNF317, ZNF331, ZNF395, ZNF408, ZNF432,
ZNF540, ZNF546, ZNF585B, ZNF611, ZNF615, ZNF622, ZNF648, ZNF677, ZNF74, ZNF772, ZNF783, ZNF788P, ZNF814, ZNF830, ZNF875, ZNF878, ZNF91, ZNG1A, ZSCAN18, ZSWIM5, ZYG11B
